Set: Lymph_node (part 3 of 5)
Species: Homo sapiens
Database: Enrichr library Jensen TISSUES
Set type: genes or proteins expressed in a tissue or cell type
Resource: http://tissues.jensenlab.org/

Genes, continued:
KIAA0513, SLC16A13, KCNA1, MRPS2, CBLB, DUXB, FUCA2, TATDN2, CYB5R5, PRRG2, TMEFF2, ALKBH4, CCL21, UPF2, AADAT, NAP1L3, CCDC28A, MLLT11, NPDC1, TRIO, SIN3B, TPI1, MDM2, NCOA4, LMBR1L,
FOXD3, DCAF12L1, TCEA2, AQP11, PATL2, ANXA10, COG3, TOR4A, CCNB1, CCL22, FOXN3, AKR1E2, GDPD5, LSG1, PLA2G15, OTULINL, PRKG1, MEX3C, KBTBD6, PRR29, PIM3, C2orf42, ERCC6L, DDX18, CABP5,
TMEM192, PCTP, SLC9A9, PLEKHJ1, IPO9, DHRS4L2, GALNT18, ATP13A4, CD300C, SP140L, NOL7, LRRC20, NRBF2, BMP2K, PKIA, SEH1L, ANO8, EHD2, PIK3CD, CDK2, TAPBPL, VTA1, VPS4A, USP25, HMBOX1,
IL36A, ADCY2, MOCS3, NTAQ1, ZC2HC1B, SIDT2, CHMP2A, AFG3L2, TNFSF8, QTGAL, ANKFY1, GMNN, DESI2, CHTOP, LINC01620, GRAMD2A, BANK1, PPP2R5C, G3BP1, JMJD8, CSTA, UBIAD1, NEXN, TLK2, MFAP4,
GDI1, HACL2, PALLD, EIF5, ARHGEF7, CDKN2C, DNASE1, BMPER, NHEJ1, SMAD9, ACKR4, AARD, SNAI3, H1-5, PIGK, HOXB9, CISD1, UQCRH, RAB11FIP4, DDX27, VPS13B, LHFPL1, FAM169BP, CMTM7, ZNF710,
RPP38, TRAK1, TCL1B, TLR6, SEPHS2, ZNF32, CROCC, DNMBP, MYO1B, WIPI2, TNNI2, SLC20A1, NET1, RAB40C, PDZD4, PDP2, CCDC141, PRICKLE3, OSBPL8, MID1IP1, MCEE, HNRNPUL2, NPFFR1, ABCA7, SLC15A1,
PPP2R2C, HAUS3, LMNTD2, HDAC10, DST, LIAS, SOX7, MEIOC, CNOT1, ENO2, IL1RAPL1, METTL27, GPR39, RNF111, GLMP, DLX4, TMEM150B, FAM204A, SSX2B, TCF19, PAX8, DAPL1, PTK2, NAALADL2, TBC1D5,
PCDH17, ASS1, DNALI1, ZNF133, HOXC8, CCDC149, GARIN6, CD109, TSC22D1, NEK7, ZNF805, ZNF20, SLC30A1, GPR179, SASS6, ABCB10, RGCC, ITGAD, VENTX, MYL3, TMEM134, AGAP7P, ASPA, GTSE1, TGOLN2,
IFIH1, PLXND1, PAM, PGM3, BEX5, LINC01548, ERICH2, KCNJ15, RPS6KA6, APIP, HMGXB3, REEP4, ZMYM5, CLN5, KDM2A, FAM162A, PPP1R3C, ODR4, SMAD4, ST6GAL1, GPR3, DPYD, IFRD2, MON1B, ZNG1E,
CYP2U1, CCDC174, SLC30A9, PRKCH, EIF4A3, TPBG, STX12, TXNRD1, MAGEB5, PGAP3, ATF2, BOLL, PEX5, SCCPDH, GTF2IRD2B, PAPPA, ZNF335, LRRC8D, KBTBD4, BRPF1, CTHRC1, GALNT7, TSNARE1, CDC23, RING1,
MRAP2, CAND1, YK019, LTF, PGAP2, RPL10L, ILDR1, IDH2, TRMT10B, HYPK, RPAIN, ARHGEF19, PI15, PRSS48, DAND5, ZNF763, GMPR2, MMD, SSNA1, MED22, AQP7, C18orf32, ASAP2, GNG8, TMEM219,
BOC, PNMA6A, GLUD1, DNMT3A, ZNF792, BLTP3A, EIF4G3, ATP5F1A, FASLG, PPIL1, CHD1, AFF3, ZNF366, PSMD12, DMRT3, SLC27A1, SMAD6, PHLDB3, SLAMF8, MEPCE, IL17RB, PHF19, ZNF784, MID1, ZBTB18,
TTC12, STOML1, COPZ2, MICU3, ZC3H8, VPS16, ERP27, MPC1, ADNP, GAB3, SUCLG2, CKB, ALG8, PSMB3, ZBTB35, GDAP1, AP2A1, PRKD3, FLCN, TNFRSF13B, USP20, CCNT1, MED12L, DOK7, TIGD2,
CFAP54, TUSC3, B3GAT3, SERPINB9, ARID3B, CASP7, RAC1, PRRG3, TRPV4, VMA22, MIS12, RPAP2, OAF, H1-2, SGMS2, FERMT3, FLT3LG, CNNM2, CLEC18C, TMEM267, TTC39A, PRR16, CA4, MBOAT2, CD1B,
EDN1, HIPK1, CDKAL1, UBE2E2, SPECC1, ARL6, RIPOR1, RAB11B, NABP1, B4DLE8, IGFBP3, SRI, CNOT9, S1PR1, AGL, NBEA, PTN, RGPD8, NUBP1, IFNLR1, KDM5D, P3H2, H2BC11, NUDT13, BRD1,
CDH6, RPL36A, ZFPL1, KPNA5, FGG, NKAIN2, RXRA, LRG1, TPM2, FAM217B, POMGNT1, NCCRP1, NGFR, CDKN3, B4GALT5, OR1Q1, E7EQL1, CMAS, POU2AF1, ZBED8, ADCK1, AP4E1, MIEF2, PNPLA8, EID2B,
TNFSF13B, PROX2, SPRED2, GOLM2, GSK3A, CAMP, DEAF1, ZNF778, UBA52, LONP2, KCNA4, KRABD1, POLR2F, PRR4, GPA33, CACNA1B, TNFSF10, ARHGEF18, PAIP1, MORN2, CRLF1, KLHL17, SNED1, ABRAXAS2, SLC16A5,
TP63, ALPK2, TMPRSS11B, H1-0, ACE, STX5, NEBL, LRRC37A2, BORCS6, EFCAB14, GPRC5B, ADGRE3, SPMIP7, MRPL53, FRG2C, POM121, SULT4A1, DNAJB12, LOC729974, PHPT1, CLECL1, IL13, TBC1D23, LMBRD2, SIDT1,
DYNC1I2, CDH11, MAK16, BTD, IFNGR1, OSBPL9, ZNF770, SEC31A, CCR6, CCDC184, ARFGEF3, RP2, SIGLEC1, ARTN, FBLN7, EFCAB7, ACTMAP, SMAP2, DCTN4, ANKRD17, DCUN1D2, LRRC8B, EXOC3-AS1, DOCK7, ST3GAL2,
DYNLRB1, ABCB9, ASB1, MAG, TPM4, FNDC7, TREML4, BDKRB1, VPS72, FBXL6, KLC2, ACIN1, AKIRIN1, YIPF4, TSEN2, PLPBP, STK38, CALB2, MIR9-1HG, MAN1C1, TSFM, ENC1, MCCC1, KLRF1, EIF4G1,
WBP1L, AFG2A, PNPLA1, RWDD2B, LDHAL6A, PDIA3, USP24, FAM220A, KRAS, POMK, DEFB124, RERGL, PNPLA4, MIOS, ADGRG6, CAMKK1, BBS7, GSTO2, PEX3, HOOK1, HNF4A, SPATC1, LPAR2, THOP1, LOC101060698,
BRMS1L, P3H4, CTNNA2, RAB28, SPATS2L, TMEM63A, HOXC10, RBBP8, SELE, ERBB3, ELP1, RPGR, NOD1, CXCL9, C1orf115, FLOT2, NXN, ART4, IRF5, HNRNPM, ARMC3, TESC, EPHB1, RAB7A, BLOC1S1,
SLC22A7, AC002321, NFIL3, SUPV3L1, TRAPPC5, TXNRD3, HEATR6, ADARB2, GNPAT, SCN11A, STRC, CR1, ZNF665, CNOT6, PJVK, RNF25, COPS9, CDO1, MTA1, CTSH, PEX11B, C6orf62, AKT1S1, MTMR11, P2RY10,
RELB, SCLY, PPP4C, ARRDC3, PRAMEF12, TSTD1, TAF4, TSLIG3B, GRK4, XPO6, MAPK10, MACROH2A2, CEP57L1, TSC22D4, KLKB1, ZNF8, MRGPRD, MTIF3, EIF2AK3, UGGT1, CATSPERZ, HDDC2, DEFB112, DUSP6, SNW1,
PSMD8, ACACB, SLC35E4, ZNF443, KIF3C, PCGF6, IGSF22, SRY, TGFB1I1, HS6ST2, CTNNBIP1, NIPBL, SAMD15, CHSY1, VMA12, IL1RAP, HMGN2, OR2T10, ADGRF2P, SLC37A3, DBNDD1, SDHAF4, KCND2, LGSN, CPEB3,
AP5M1, MTF2, ATP13A1, ADM2, ARHGAP33, ZFYVE19, DCUN1D1, ALS2, TYW1, GEMIN8, ABCG2, WDR75, PDCD2L, SCRG1, TANK, UBL4A, MGST2, ELMO3, SLFN12L, ZNF418, RCC1L, VAPB, NLN, RAB37, LY9,
CD5L, TFPT, TAS2R39, ZC3H15, R3HDM4, WDR59, PDIA6, S1PR4, ATP11B, ZNF490, LYG2, CASP6, PARVA, LSM6, MRPL21, RRN3, NIBAN3, RILPL2, HNRNPC, BICRA, POPDC3, MAP9, FUT3, ACOX2, MED1,
PHYHD1, ANKH, ZMYM6, EGLN3, SPOP, GALC, ZNF44, DNAH10, D6REZ9, RARS2, PDCL, HMX2, LIN28B, TUBA1B, PNMA8A, ZDHHC17, RPL39, USP2, SERPINF2, RHD, JAML, PTPA, ZNF518B, N4BP2L1, UCMA,
DMP1, PCP4, MIS18A, DACH1, SAT1, C16orf89, EMC1, DEFA4, NRDC, BSX, DTHD1, MLLT10, SDCCAG8, KBTBD11, CAMLG, BCL2L15, RPL7L1, HFE, SARAF, CHDH, CEP112, UBR7, IGFLR1, ADAMTS4, HAP1,
TNFAIP6, COL22A1, CXCR6, MMP14, CCT7, FP15737, SPN, ACP5, WWP2, CFAP36, SH3GLB2, NDUFA8, TENT5C, MAP1LC3B, BCCIP, RUBCNL, SOS1, MGAT3, DLAT, FASTK, RNF144A, ZNF606, KIT, PVALB, IQSEC2,
ZDHHC4, TTI1, LTBR, DSEL, MKNK1, TRPA1, SRPRA, TRAPPC9, ANTKMT, ACVR2A, TRAPPC2, UNC119B, OR13D1, CPLANE2, CCNC, ELAVL1, MICOS13, UBE3C, CABP1, IGF1R, MNDA, NSD3, CFAP210, ATG2B, CNOT12,
HDAC11, BTF3, TMEM128, RHOBTB1, ADAM12, NUDT6, LINGO2, LGI1, LRRC7, LYLDT1, TAGAP, PDZRN4, ZNF75D, MS4A13, ABLIM3, MANF, SCG2, ZFP36, ABITRAM, AGBL1, PAGR1, SSR1, PITPNC1, SUOX, CCDC50,
DMGDH, P2RX1, MYOG, OGFRL1, FURIN, SCGN, BBS12, IL32, SDR39U1, SPTLC2, CENPH, SLF1, F8, LINS1, ZNF229, MARCHF3, MYCT1, PLCXD1, MMS19, FAM149B1, PMP22, ZNF341, ZNF660, H2BC26, YWHAH,
ZNF793, NCS1, PEA15, USF1, CHIC1, RBBP5, PDK2, CHLSN, COQ8B, OIP5, HOXC9, ANKRD12, DPP8, PYROXD1, NHSL3, GDF5, RGS3, DYDC2, C5orf24, DRAP1, GNL3, UGDH, MLC1, SPATA25, AGA,
ZNRD2, COL14A1, PHF20, NFATC2IP, BMAL2, PNLIP, CCDC85A, RPP14, RASSF7, RUMY4, STIMATE-MUSTN1, LHFPL6, MADD, SPIN2A, FXR2, MAPK14, HNRNPDL, DPY19L2, APH1B, CYB5D2, BEGAIN, PRKRA, ABCD2, FAT4, PGAM1,
CLOCK, DHX30, FXYD5, HYCC2, SVIL, GCNA, FAM162B, GSDMA, NUMA1, TRAPPC12, ATP11A, GTF2A2, BNIPL, RAD51AP1, FARP1, CIMIP2A, ARMC2, SIRPG, ERI1, TEP1, ASPH, LRRIQ3, ZNF431, ENTHD1, DOHH,
ACAP2, ATG9A, SULT1C3, FGL1, BTRC, OCLN, PPP1R3D, CPNE2, EFL1, CEP162, YP010, FRMD4A, YS003, TULP3, BUB1, HACD4, TRAPPC11, USP9Y, SNRNP40, SFMBT2, BCL6, DPY19L1, SNX27, CAMK2N2, TEX12,
DNAI4, ATP10D, METTL25, TBC1D19, GLUL, SDHD, RGPD1, YIPF6, HSBP1L1, DENND4B, LEPROTL1, PRR23E, NUB1, OLFM1, BEAN1, PXDC1, CLN8, SUSD3, RPA1, FKBP15, LANCL1, RIC1, B3GAT2, ZNF430, USP43,
RAB3C, ZNF516, ZNF71, CDH7, OSTC, NDUFC2, CHMP6, ACD, TEAD4, RSAD1, SNX33, COX17, SLPI, DKC1, TMEM52, EPB41L2, GTSF1, DRC1, NECTIN2, DTNBP1, PPP2CA, PGLYRP2, PYHIN1, ADCY1, OLFM3,
ZNF77, ACOT13, MICAL2, PPP2R3A, APOL1, MFSD2A, KIF19, ELP4, SPCS3, SAMHD1, TRIP11, OR4F29, NSMCE2, EPC2, SUDS3, PLA2G4C, NUP42, CELF2, ZNRF2, CADM4, PMCH, UPF1, GMFG, TRMT1, ANK3,
KANSL1L, DMAC2L, ZFP3, ULBP2, POLL, USP6NL, COQ10A, MRPS33, TNFSF4, EP400P1, TXNDC11, TEX2, FNBP1L, TMEM209, HSBP1, WAPL, GAL, ANAPC13, TASP1, KCNH1, NAPRT, NEK5, SLC44A5, C3, KRT71,
KLHL15, COPRS, VWA3A, USP17L2, TPK1, NKX2-2, MTCL2, ERCC6L2, ATG14, CNOT10, ZRANB1, ETV1, DNAJC30, PLCL1, ZC3H18, REPS1, NDUFS5, ITPR2, GMIP, DPP9, SEC11A, PLEKHH3, CKMT1B, LRRC43, CRISPLD2,
ENG, CD8B, NMRK1, ZBTB16, MCTS1, EIF3J, LCMT1, CCDC82, ATF1, BMP8B, ABCC4, HASPIN, DR1, RMC1, LGI2, FAM193B, INTS14, ACHE, B3GALNT1, CROT, RALGPS2, CAPN2, HROB, MKS1, DHX15,
FIP1L1, PLEKHG3, MYH6, AKR1C3, CETN2, POLG, GFM2, MRPL52, ADAM10, NAMPT, ACSM5, KCTD3, CARD16, COL18A1, TERF2IP, SCRN3, CPT2, EXTL3, USP49, PIK3R3, MAU2, TINAG, SPDL1, SPRY1, RPL17-C18orf32,
FHL3, SEMA5A, PEG3, SLC26A1, AMT, COP1, B3GAT1, HPRT1, NXT1, S100A9, ANKS6, ATG10, PEMT, EXOC6, GPR31, MLYCD, ZNF160, SPMIP3, PLAU, TRIP10, SUCLA2, TMEM52B, TMX3, EIF5A, INTS3,
APOBEC2, EPG5, FOXS1, ADCY8, VPS18, HEPH, NOX1, UBE3B, TMPPE, DDX28, TSPAN5, SLAMF6, PPTC7, DRAXIN, KIF17, MYO5A, APOLD1, FUT7, ABCA8, ANKRD13B, MED12, RBM39, KIF4A, C10orf55, RIN2,
MRPS18C, TAF9, IRAK2, USH1C, CD80, LGI4, SAMD8, SLC28A3, SMIM14, MT1H, DPEP2, CNTN5, ULK1, DOCK5, MZB1, B4DUG6, DENND2A, PAPOLB, ULBP3, DFFB, MGP, DNAJC4, IL15RA, ZC3H10, MSMO1,
PITHD1, USP38, MBNL2, CEP97, PDLIM4, LINC01588, MORN5, FKTN, RCC2, ACTL7A, ERAP2, CIAO3, TUBA1C, IRAK3, DNAJC13, S100Z, MLXIP, MLH1, SLC38A7, TMEM268, CADM2, SNX1, HLA-DQB1, ZDHHC3, EMC7,
CDH10, CMTM4, GTF3A, AFG2B, RAB19, UBLCP1, JMJD6, MYO7B, NPRL3, TMEM223, LCOR, SENP2, SSPN, PPP2R5E, TMIE, EIF2AK1, SEPSECS, SGCE, CRELD2, CLDN5, BAG4, FUNDC2, OR6B1, UBXN7, PSMB4,
TTLL1, RNF187, MOB4, LZTS1, RAMP1, TOR1A, SLC67A1, TMEM230, PNO1, MIER3, COL12A1, IFI30, CHN1, LMAN1L, SPTB, TNPO1, SRF, WDR1, SYNPO, PHF23, NFATC2, MED13L, VEPH1, ATP5F1EP2, APPL1,
TRIM25, PLSCR3, CCDC92, DENND6A, SHMT1, LTBP4, CCDC127, XRCC1, TTC8, TLE6, PPIG, HSPA5, RHPN1, MOXD1, CYYR1, HSPA9, ACTL9, HELZ, ABHD8, ACADL, CD59, FNDC3A, BIN2, SLC2A6, SLC19A1,
GYG2, BEND6, PHF21A, EPHB6, OFCC1, KANK4, E4F1, LPIN3, LRRC34, ZP3, ENTREP3, VAMP4, ZMAT3, ACBD3, F8A1, OSTN, HNRNPA3, ITSN2, GALT, TMEM97, BTN2A2, L1TD1, KLHL34, PEG10, CRTC1,
STOX1, MROH2B, METTL5, MTHFSD, MPV17, GJA4, CCN3, POMT1, Q9H388, PHF13, GFRA2, MAPDA, PPP1R14B, PMFBP1, DISP1, BORCS7, MIEN1, DTX4, PIGW, TST, TPD52L1, WDR48, GNG2, LHX5, FAM161B,
DENND5A, TMEM254, GIT1, IGFBP6, FOXJ1, OR8S1, TPD52L2, GEMIN2, PEAK1, C8orf76, TRMT6, MALRD1, SLC39A8, ATP6V1C2, RCL1, NCAM2, PLCB1, TVP23A, CTSV, OPA1, ZNF114, TNFRSF25, DNAI1, MRGBP, METTL2A,
HSD3B7, LY6G5B, TNFSF15, NDEL1, FSTL1, RHOD, STX8, DKK3, SGSM1, PTRHD1, CEACAM4, PCSK1, BLCAP, SP110, SLC44A2, RAB11FIP2, B4GALNT1, NCOA1, CUTC, CMTM2, FRMPD4, ZBTB25, CFL1, ARMC9, RNF139,
PHLPP2, EEPD1, IMPA2, DBF4B, OSBPL11, MIR1915HG, SSMEM1, KIF4B, RFC3, CDC20, HNRNPD, SMPDL3A, SAMD4A, SPATA2L, WNK1, MRPL41, SEC23IP, GDF3, EDAR, LTB4R, C21orf91, KIF5C, TRIM3, HTRA1, PLXNC1,
NT5C2, UBXN2B, DAZL, USP9X, C11orf86, ITIH5, PPIP5K2, SERPINA1, PSPN, SYAP1, THAP9, MTERF3, FYB1, RNF5, PHF24, KAT7, STK32A, OSTF1, MRPL24, INPP4A, SULT1A1, AAMP, HP1BP3, GUCA2A, FBXL19,
AKAP13, CDH2, SLCO3A1, SELENOM, CDC7, BCLAF3, FAM50A, DYNLRB2, SPRY4, COBL, UBASH3B, WBP4, NSFL1C, OR13C3, FBLN5, EIF4E, SVIP, ADH1B, SDHAF3, PES1, PARP12, MYD88, GCSAML, CENPM, DCAF17,
CACNB1, UBE2L3, VWA1, KRT86, TSEN15, GOLGA6C, AURKB, MATR3, AFAP1L2, REPIN1, RNASE9, EEF1E1, TPRG1L, ZNHIT3, HDAC9, OLIG3, COX5B, TPSAB1, MCM6, FAM161A, PAQR4, ZNF684, RAB4A, FHOD1, CREBZF,
CNPPD1, BAD, ZNF236, MRPL10, DOCK8-AS1, BID, GZF1, MORC4, HDIP1, TMEM248, C9orf40, ENAH, EFNB1, MMRN2, PATL1, TMEM154, ARRDC2, CRYBG3, PRDM5, TBXAS1, FAM20C, LSM12, CHD3, RASSF1, METTL1,
FRG2, H2AC20, LDAF1, SAXO5, LRRC17, PSMG1, ADCY7, TOR1AIP2, SAMD3, DCAF1, USP7, EXOSC3, TXLNA, FBXL3, CNTD1, TBK1, SVBP, SEC31B, FHL1, LCN8, UBE3D, GTF3C2, PIGG, TLE5, EIF3L,
GDAP2, GSPT1, PTAFR, TMT1B, RSRC2, DCP1B, CYP2B6, IST1, ZNG1B, WDPCP, TBC1D2B, GLO1, TSPAN13, TRIM58, RBP5, CRNKL1, GORASP1, GAS7, BMPR2, MEGF8, PLK3, RPS8, MOK, MRC1, MNT,
PRSS21, CXCR3, LANCL2, PLAAT2, COMTD1, ZKSCAN7, FBXO33, UROS, CRYBG2, RIPK4, S100A12, OSBPL5, GPX8, LRRC14, DLG1, CTIF, MT-CO3, NDUFAF8, NREP, PANX1, CUL2, TEX11, COLCA1, BRIP1, SGSH,
SSR2, TBCEL, GET4, TUBB8, CARM1, NEIL3, NIBAN1, NAALAD2, SHISAL1, HAUS7, ATP6V1G1, SFXN4, SRPK1, MGST3, POU3F4, PEX16, CMTM1, GSTCD, CDKN1B, PDXP, RCE1, NELFA, RASL11A, DTWD1, LAMA3,
CYTH2, FNIP2, CYSRT1, TRIM62, SMARCA5, TOMM6, SREBF1, CHMP4C, SERINC4, LGALS9B, FAM131A, PROS1, FLII, EXOC3, NCOA2, PRPF19, PHEX, CFAP68, CMKLR2, PIMREG, NUP93, ZNF703, KMT5B, SYNDIG1L, SOBP,
PXK, SACK1G, DNMT1, AGBL2, MIMS2, CDKL4, TAL1, KDELR3, THNSL2, HERC2, RAP1GAP2, AIRE, PALS2, IGFL2, TAF9B, ZHX1, ZC3H12D, IL17RE, LGALS4, ZNF597, RUNDC1, GORAB, KLHDC2, HSPD1, SH3RF2,
VAT1, ACAA2, LHX1, NUDT3, KLHL28, CNNM1, ZNF701, DUSP3, RSBN1L, SHISA5, RAD54L2, ZNF143, PALMD, CYREN, CYP4X1, CAPZB, CD3G, PRPSAP1, RPN2, METAP2, CCDC140, NUS1, STAT6, CAMTA1, Q9HAZ8,
NCAPH, MRPL37, SEC11C, DEDD, MARK1, CLDN16, GABBR1, BTNL3, GABARAPL3, CEMIP, LOC100506127, MUTYH, TBKBP1, TACC3, STXBP5, DOK6, SENP8, ING4, IGSF10, AK2, MARCHF5, NPTX2, CEP152, EIF1B, MRPS21,
ERCC4, CCDC81, WAS, RNF130, CCL23, NGLY1, VANGL2, NRG1, IBA57, MED10, FAM167A, TIMCC, P2RY6, UBXN1, CIRSR, IKZF1, TUFM, CDYL, TAFA4, FBXO42, XPA, NEMP1, RBM41, EP400, KLHL25,
ARFRP1, IFNAR2, EDDM3B, VPS35L, PLEKHD1, CHRNA7, ZNF696, FLI1, TYMSOS, NDUFV3, FCSK, NSMCE3, DAB2, DDIT3, MEX3B, MREG, SOWAHC, PALS1, TTC14, TUBB1, SF3A2, PALB2, ACSF2, TBL3, FOXRED2,
DEFA5, KCNJ10, HDX, TRIB3, METTL23, CLDN11, ZXDB, MRPL39, TCF4, JHY, ALOX15B, TMC6, HSPA4, BRAP, TRMT1L, CIBAR1, BTN2A1, NUDT16L1, PLD5, ERCC3, MYRFL, UNC80, DPM2, BRDT, IL1A,
MARCHF10, FIBP, GGPS1, PREB, NFKB2, WWTR1, GPI, CDS2, TATDN1, ETS1, KPTN, RSU1, BCO2, PASK, BRMS1, APPBP2, TBCA, PIK3R1, RNLS, REPS2, ZDHHC5, RAB11FIP3, SMTNL2, HJV, ZBTB26,
MFRP, TMEM161B, RND3, PCBD1, MARS1, MAN2A2, CBFA2T2, MRNIP, AP4B1, MXD1, TRAF3IP2, TRAPPC13, ZNF708, HOMEZ, LAMP1, ARL1, DIABLO, UBE2K, GNB3, GLRX3, SIRT2, CRHR2, PHF11, CEACAM6, SRPX,
LUC7L2, B1B108, IRAG2, ARHGAP11A, GLRX2, RNASE6, ANKLE2, PPP2R5A, ATP5F1E, LOC285095, SNF8, STRIP1, DOCK11, CDRT4, BBS10, ICAM5, PLGRKT, SLC35D2, SUB1, PDE7A, PEX6, AMELY, RAB29, EPHX3, NPM3,
TMEM237, BHLHA9, HERPUD1, SPX, MON1A, FAM167A-AS1, RAB9A, C1orf21, RYK, ARSK, MAP3K7CL, UTP6, MXRA7, SWAP70, PTPRS, SNRNP27, TRPM1, DMTF1, PCSK4, MT-ND4L, SNRPD2, KCNAB2, DPPA4, GIMAP2, CDNF,
PON1, ETF1, SPMIP6, ILK, LTBP1, WNT10B, VDAC3, LARGE2, PCYOX1, PHLDB1, ZGLP1, FBXO21, TBC1D30, AURKC, PDPR, IQGAP3, L1CAM, NAB2, PLEKHG7, TLCD3B, DCAF13, ACBD6, RPL22, MTAP, FAM171A2,
HOXA7, IL17RC, ROCK1, MYOM1, DENND2C, GATA2, GJD2, DUS4L, HERC5, MCPH1, CAVIN3, TMEM33, XRCC5, CERK, COL19A1, ARHGEF1, SLC16A1, XRCC2, ZCCHC17, AHSA2P, AGPAT3, ATP6V1H, SAMM50, ARID5A, CEACAM19,
PTPN9, ZYG11B, CAPN11, TEX35, URI1, CLIC3, AZIN2, GNL3L, MYO6, BLZF1, EDA2R, ZNF33B, PRRT1, KLHL7, SH2D1A, GNG7, MYO1A, MAPK13, CASP10, TPCN2, FOXRED1, NARS2, PAXX, MYT1, BAP1,
NSUN7, BHLHE41, INHBB, TMEM106C, FASTKD3, SPATA21, TTC9C, KLF15, ZNF423, SESN1, SDK1, ZNF595, TMEM138, PLEK2, CHGB, ZNF227, CCDC59, UBA6, XAGE2, GNPNAT1, UNK, LELP1, CD302, AFDN, SLC25A26,
HMGCLL1, MYCBP, FNTA, TMEM225, TNFSF14, TSSC4, FMC1, STING1, KLHL21, MAPRE3, GOLPH3, RET, TRIM50, HLA-DRB5, TRIM13, FBXW8, CCDC8, GALNT11, DZIP3, SIRPB1, LEMD3, RPL14, LPAR5, ANKRD27, GPR143,
SPAG8, TMEM205, MROH6, HSDL2, EPN2, PKD1L1-AS1, RSPO3, KLHL14, JAM3, COL24A1, ARHGEF12, SPANXD, DPH6, ENKD1, ALKAL1, KLHL26, ZNF627, DMBX1, HEY1, INTS8, ZNF714, BANF2, PPP1CC, RAD21, CCL13,
LRIG1, WDR82, CFAP70, NXF5, ZNF282, MMGT1, P4HB, ELL3, SMAGP, PDE4B, TKTL2, PRTN3, ZSCAN21, C3orf38, CCDC78, KLHL42, CERS2, NCKAP5L, CASP1, MAP4, EEF1AKMT3, SEC14L1, TSPAN6, SMARCA1, RAB5A,
KIAA2013, UNC13D, ANKRD18A, SYTL4, GCLC, B3GALNT2, ARHGDIG, TPD52, TIPE3, EMC9, SAP30, ANGPTL4, HSPB2, PI4KA, ZNF263, IGSF3, SFRP1, RAD51D, OLAH, WDR19, RADIL, IFITM3, GPIHBP1, PRPF18, OR51Q1,
KRT72, POM121C, SPRYD7, NOP56, ATG12, TPPP2, PYGM, ANKRD13A, PCNA, SPAG9, C7orf25, SASH1, FAM89B, LRRCC1, DRC2, MRPS35, DOP1B, SAV1, CRYZL1, BFAR, SYTL3, STX1B, EXOSC1, TTC3, SUPT4H1,
ABTB2, TTC13, CAMTA2, LSM1, PDCD1LG2, MZF1, PRKCZ, SHROOM4, TIMM10B, GPM6A, MBD4, RPS4X, SEPTIN7, ZAP70, FBL, PRDX3, LMAN2L, BORCS5, DENND1C, ATP6V0C, ZNF526, SYT13, DCAF6, MFNG, UBTD2,
MFHAS1, SIGLECL1, LEMD2, SLC4A9, Q6ZP70, TM6SF1, ZNF593, ZCCHC9, CD86, PAAF1, GLI2, CCAR2, PARP3, HOOK2, SMG5, UBR3, COQ5, CLEC4M, YA011, MARCHF8, SLC19A2, DLL1, MAPK3, Q96NP5, RGMB,
TMEM37, MT3, KLRB1, PLA2G1B, AP1G2, FEM1B, CAMK2G, STAP1, H2AC14, TIGD1, APBB1, DHRS7, NOTCH2NLA, CXCL10, TMX4, FAM182B, ZNF615, TMEM41B, CDC5L, NADK, FAM110C, HSDL2-AS1, PRAM1, C16orf54, DEFA3,
ACBD4, FZD4, DNLZ, CPA1, GZMA, KRABD3, ASPM, NAF1, CCDC125, LOC100652824, PDE8A, MARCKS, TRIM41, SLC15A2, HYKK, HAS3, ROPN1, CACNB4, ISOC1, PROX1, ATP1A1, ARHGAP21, PRODH, LRRC4B, SP9,
MRAP, RNF150, LCORL, AK3, VKORC1L1, CLEC17A, MRPL18, FAM181A, TTC23, GCA, POLR3B, SNX10, ASH1L, MOSPD1, LGALS9, CENPN, TLR9, TPD52L3, SPRYD3, PSMD14, ALG10B, BCAS1, PSMB7, CHST7, NAV2,
DHCR7, BOLA3, RAB38, KIAA1671, ZMYND11, IL1R2, MROH9, INTS4, PITPNM2, COPG2, DTX1, DRC7, LRRC57, ZNF429, YPEL5, ZKSCAN1, SERPINB12, ARHGEF28, MBTD1, LOC101060440, PRR14, CC2D2A, PLK1, ADHFE1, DMXL2,
DEPDC4, ZNF552, RFC2, MS4A4A, ELP2, TAF1A, GID4, RPS21, ARMC6, GLB1L, MRPL32, KCNA3, NIN, FEZ2, C22orf46P, SPIRE1, JUNB, PON3, STRA13, ACOT2, ENTREP1, ALDOC, RMND5B, PNPT1, FAAH2,
SPHK2, JAKMIP2, EVA1A, XKR6, SNCAIP, ZMIZ1, DQX1, CSNK1G2, ACP7, NR1H4, BRICD5, ZNF226, EFCAB3, SLC8A1, GDF15, PAK4, DHX38, FLYWCH1, PLEKHO2, SLC6A17, WBP11, VNN1, ITGA8, SHOX2, BCAS2,
CDK16, ART1, GTF2H2C, ACTN4, THUMPD1, OGFOD3, KANSL3, LRRC40, NOS3, SNRPF, H2BC12, SPACA1, Q8NH77, RTL6, TIMD4, DEMA1, SAXO1, SMDT1, SNCA, SLCO1A2, RNF217, CEP164, DRC3, ATP4B, IKBKE,
NDUFAF4, CCDC91, ZFP37, VCAM1, POLE3, CENPQ, FSTL3, BTBD9, GPLD1, CFAP46, CHRNA1, MAGED4B, PLGLB1, SLC38A6, AUH, SRPX2, ZC2HC1A, CTRB1, LRSAM1, SSR3, MTREX, MARVELD3, EARS2, HSD17B4, EIF4G2,
BKGD, ST8SIA1, AP2A2, PIGL, CPOX, NCAPD2, CAPN15, MUL1, SPRY2, LTO1, SLFN13, TUBAL3, TMEM79, PCGF3, SLC6A6, CD3D, CNOT4, TTYH2, DDX3X, RNASEH2B, GCHFR, AGRP, KIAA1614, CLSTN1, PPARD,
CD9, ARF5, DCBLD2, METTL4, TPRG1, FAF2, CFAP53, RPRD1A, PP13004, FBXL17, LNX2, EBF1, TCF20, GNG11, RPL36, SLC9A2, ANKRD31, SAC3D1, SELENOS, TMTC3, C1RL, RNF31, HSH2D, DHX35, ADAM21,
SVOPL, CAVIN2, ASF1A, HPS3, ZNF296, ZNF197, SEMA6A, ADPRM, TPRKB, SLC39A1, UGT8, MAP7, FAHD2A, CHD9, CCDC102B, PGAP4, SEPTIN9, TSPOAP1, BDNF, COIL, UBR2, SPATA6, PDGFRA, FCER2, TRAF2,
USP10, GPR141, IL15, HLX, CD47, SCN1A, INKA2, MGAT2, CDCA5, SLC25A22, LAPTM4A, COMMD8, POP1, STAG3, FAM117A, MYOF, HAPLN3, DNAAF5, LRRN3, INTS7, BSG, EFCAB10, ZGRF1, LZIC, PPFIA1,
SMTN, BAZ1A, JUN, C8orf33, RASGRP1, PRSS23, NDUFAF7, ZNRF1, GOSR1, ADAD1, BCL2L12, STAU2, EAF2, IWS1, SAMD1, CALCRL, PDZK1, FAABTP, UBN1, ZNF598, ERICH5, YPEL3, PENK, LMAN2, PIK3R4,
SIGLEC6, TBC1D10C, PRAF2, GLP1R, FAM185A, ERCC8, MAGED1, ATP1B2, POLI, ESYT2, HDAC2, ZNF862, TMEM196, SLC35C1, MLLT3, TMEM233, POP5, VPS36, HRH2, ERLEC1, RSPH6A, KLHDC3, URB2, AAGAB, WNT4,
HSD17B11, TSPAN14, CSF1R, COL5A3, BCL2L11, RAB8A, GTF2F1, CSTF1, SRSF5, LENEP, SETDB2, ZFAND6, ETFDH, SEMA3G, KLF8, ANXA11, SIL1, ADAMDEC1, DNAAF6, HGFAC, TAF1C, TFDP1, HMOX1, AMY2B, OR11H4,
PLCB2, ZDHHC6, ZNF337, SLC35F4, H3-5, PIDD1, COG7, LST1, INPP5K, LIME1, KIF20B, ATG16L1, CTNNAL1, TSNAXIP1, KIF2A, SUPT5H, RPS13, PIGA, ATP8B3, SIGLEC9, CFAP97D1, NPIPB7, ARHGAP17, SCIMP, ITPA,
STAM2, DMRTB1, DDX46, FN1, PPHLN1, KDM1A, SRRM2, LIPA, ITGB4, KIAA0319, SP100, CETP, UBE2G1, HEY2, DDB2, CD19, METTL21A, EFCAB8, GOLGA2, HNRNPR, LMOD3, ITLN1, SUSD2, TMEM53, CSE1L,
MAPKAPK2, CPD, SLC39A9, MRRF, TBC1D8B, ZEB1, IFI6, VWA5B2, STMN1, TMEM132B, POLR2H, TYRO3, KIFC1, CSRNP1, ZNF69, ATP5ME, MIA3, TMEM106B, SATB1, KMT2D, RC3H2, TBC1D3, KIF3B, ADK, RNASE11,
ANKRD35, SP3, HMGA1, BTNL9, GPR176, MCFD2, HMCES, GABRA1, WDR44, SLC52A1, RAB6B, TSG101, FAM131B, LIPE, NCOA5, CYTIP, NEIL1, ZSCAN5B, CEP68, ZBED4, CEP295, XRN2, ZNF449, BUD13, NUDT8,
TM4SF5, XG, RFFL, TWF2, KLHL35, NAPSA, DOCK2, CHCHD2, GPR68, TMEM255A, TMEM71, CHMP5, LINC01555, RCOR3, IFT57, FBXO30, OTOP3, ZNF91, COTL1, ZNRF4, KDM7A, NAPB, GSTZ1, ZNF397, HNRNPAB,
FAM114A1, CD247, ZNF549, EOMES, TMEM176B, PSMB8, CFDP1, CBX8, SLC26A8, PIM1, PRC1, TNK2, B3GNT4, UEVLD, CDK5RAP2, ZNF17, FBXO28, HEG1, STOM, KIDINS220, CDK10, PPP1R42, MAP3K7, PRUNE1, PPP1R12B,
TGFBI, MRPL49, GPATCH11, HS2ST1, ITGA3, EPHA7, BCAR1, SLC43A3, TAB3, ANPEP, CSGALNACT2, DBR1, PAPSS2, RPL30, SMC4, FKBP1B, ANP32A, PACSIN2, SETDB1, MMAB, MROH1, FBXO48, CYB5B, FBXO41, SYT12,
AMZ2, GABPA, MTCP1, DNASE2, PCED1A, TCIRG1, MAN2B2, ZMYM2, ZNF136, PNP, DHRS11, F7, MTG2, GPKOW, FZD1, RALB, IGSF9B, NCBP3, TMEM63B, DCTD, FAAP20, LPXN, XRCC6, CEACAM5, ADGRB3,
IFNG, ZDHHC11B, RLIM, PXMP4, NCAPH2, FOXP2, E2F8, TXK, SETX, H2BC9, RBM26, NRBP2, ASB10, ALG6, KMO, RFX2, C19orf44, PKHD1, CDC50A, SLC7A7, CLEC11A, ADAMTS3, GBA2, FGF7, CLCN5,
AEBP2, MS4A1, IFT22, STAT2, STAU1, FLRT2, PBRM1, GCFC2, TTC39B, ITPRIPL1, COXFA4L2, UCKL1, GFUS, ERLIN2, PCYT1B, SMS, PDGFRB, RELT, LGALS1, DMPK, ZNF774, KDM5A, TEKT2, RPL35A, CIAPIN1,
DDX56, CMYA5, NLRP3, RRAS2, MAF1, INTS6, ATP2A2, JPT2, PRPF8, COX7B, HSD17B10, SND1, NCOR1, TXNL4B, ZNF544, PHF10, NDUFV2, TTYH3, FCMR, KCNK10, SOD3, BATF3, FGD6, MRGPRX2, PLD3,
METTL24, EXOC7, TCEAL4, OR2A25, DUSP29, MAPK9, PDLIM2, ERICH1, SLC2A5, SOCS1, HOOK3, WFDC5, KLF6, POU2F2, SKIDA1, PKMYT1, COX20, RREB1, GPR107, GTPBP8, ECT2L, DGKA, FAM174C, HACL1, MTHFD2,
DRC4, TNFRSF12A, MARCKSL1, SLC39A10, C14orf132, CCDC22, CCDC68, GMFB, PRKCSH, TMPRSS3, ATAD5, PBX3, RETREG3, SPATA31G1, RBMS3, NME1-NME2, GPD1L, H3C15, PGBD4, USP17L15, HPS4, FGD4, FAT3, SH3D19, IRF1,
RNPEPL1, ZDHHC7, ITPK1, TRIM47, FERRY3, C2orf69, MRPL57, NRIP2, GRIA2, EME2, NBPF3, MINPP1, BAX, CLPP, SLC2A13, ITGA9, LDB1, CAPN7, GXYLT1, IRX3, MRPS15, ERI2, BRD3, IDE, REXO2,
ZDHHC2, TRAFD1, NOP9, INO80D, CACHD1, NLRP13, PAPLN, ASB13, RBM42, IDH3A, TOPORS, POPDC2, CAV3, RAN, C19orf48P, CEP70, STXBP6, NEUROD4, TMCC2, USP17L10, RNF121, KPNA6, GLYATL3, TFAM, GIMAP4,
KLF13, TUT4, LRRFIP1, PHKB, ITM2B, USP47, GATAD2A, CTR9, SLC66A1, PCNT, MC4R, AP1S1, BICD2, ELMOD2, RPUSD1, ZNF579, SAMD14, U2AF1, SLC25A31, HMG20A, KNTC1, GAS1, ZNF451, AXIN1, GON4L,
KBTBD8, RRAGB, MAPK8, PSKH1, PDGFD, ATP5MC3, YBX1, KRT38, TRIM35, FBXL16, ZNF347, BNIP5, ABCF3, TAOK2, SNAI2, RRP1B, MAP1LC3A, MFAP5, THAP3, CFAP410, PLEKHA4, CKLF, DENND6B, SOD2, ATAD2,
GGCX, ADA, BTAF1, DCAF12, AVPR1B, MSANTD4, KCNG1, ZNF444, CCDC42, GPR27, FAM25G, ATP1B4, TECPR2, ROBO2, MLXIPL, RTTN, IL18BP, SLC25A33, RITA1, SAMD12, TFDP2, PTPN20, HDAC1, CCDC146, Q9P1L5
